Organism: Canis lupus familiaris
Source: Gene Ontology annotations
Aspect: biological process
Evidence codes: IEA electronic annotation

Genes annotated directly: involved in, IEA (5):
- CNTFR (ciliary neurotrophic factor receptor)
- IL11RA (interleukin 11 receptor subunit alpha)
- IL6R (interleukin 6 receptor)
- JAK1 (Janus kinase 1)
- STAT3 (signal transducer and activator of transcription 3)

GO term: interleukin-11-mediated signaling pathway
The series of molecular signals initiated by the binding of interleukin-11 to its receptor on the surface of a target cell, and ending with the regulation of a downstream cellular process, e.g. transcription.
Identifier: GO:0038154
Synonyms: IL-11-mediated signaling pathway; interleukin-11-mediated signalling pathway
Parent terms: is a cytokine-mediated signaling pathway
